Thermococcus barophilus: curated Gene Ontology annotations
Source: UniProt-GOA
Evidence codes: EXP inferred from experiment

alcohol dehydrogenase (NAD+) activity (molecular function, GO:0004022)
- TBCH5v1_0547 (Alcohol dehydrogenase): enables, EXP PMID:33428959

butanol dehydrogenase (NAD+) activity (molecular function, GO:1990362)
- TBCH5v1_0547: enables, EXP PMID:33428959

ethanol dehydrogenase (NAD+) activity (molecular function, GO:0120542)
- TBCH5v1_0547: enables, EXP PMID:33428959
